GO term: positive regulation of exosomal secretion
Species: Macaca mulatta
Database: Gene Ontology annotations
Description: Any process that activates or increases the frequency, rate or extent of exosomal secretion.
Identifier: GO:1903543
Synonyms: positive regulation of exosomal secretory pathway; positive regulation of extracellular vesicular exosome secretion; positive regulation of secretion of exosome; up regulation of exosomal secretion; up regulation of exosomal secretory pathway; up regulation of extracellular vesicular exosome secretion
Parent terms: is a positive regulation of cellular component biogenesis; is a positive regulation of exocytosis; is a regulation of exosomal secretion
Regulates: positively regulates exosomal secretion
Aspect: biological process
Evidence codes: IEA electronic annotation

Genes annotated directly: involved in, IEA (13):
ATP13A2, CHMP2A, HGS, PDCD6IP, RAB7A, SDC4, SDCBP, SNF8, SNTB2, STAM, TSG101, VPS4A, VPS4B
